Organism: Homo sapiens
Source: Probes & Drugs

Targets (29):
- EGFR (epidermal growth factor receptor): biochemical pActivity 5.5
- MEN1 (menin 1): biochemical pActivity 5.55
- CDK5R1 (cyclin dependent kinase 5 regulatory subunit 1): cellular pActivity 7.58
- GMNN (geminin DNA replication inhibitor): biochemical pActivity 5.45
- MAPT (microtubule associated protein tau): biochemical pActivity 4.45
- CDK4 (cyclin dependent kinase 4): inhibitor; biochemical pActivity 5.52
- CLK1 (CDC like kinase 1): biochemical pActivity 6.83; cellular pActivity 5.38
- CDK7 (cyclin dependent kinase 7): inhibitor; biochemical pActivity 6.55
- KMT2A (lysine methyltransferase 2A): biochemical pActivity 5.55
- PMP22 (peripheral myelin protein 22): biochemical pActivity 4.72
- CCNB1 (cyclin B1): biochemical pActivity 6.96; cellular pActivity 6.83
- CDK5 (cyclin dependent kinase 5): inhibitor; biochemical pActivity 7.59
- MNAT1 (MNAT1 component of CDK activating kinase): cellular pActivity 6.55
- CCNA2 (cyclin A2): biochemical pActivity 7.34
- CLK2 (CDC like kinase 2): biochemical pActivity 6.96
- CDK1 (cyclin dependent kinase 1): inhibitor; biochemical pActivity 7.22
- MTOR (mechanistic target of rapamycin kinase): cellular pActivity 4.76
- CDK9 (cyclin dependent kinase 9): inhibitor; biochemical pActivity 5.85
- CCND1 (cyclin D1): cellular pActivity 5.52
- EIF2AK2 (eukaryotic translation initiation factor 2 alpha kinase 2): biochemical pActivity 5.52
- CCNT1 (cyclin T1): cellular pActivity 5.85
- CCNH (cyclin H): cellular pActivity 6.55
- CCND3 (cyclin D3): biochemical pActivity 6.24
- CDK2 (cyclin dependent kinase 2): inhibitor; biochemical pActivity 7.46
- PRKCA (protein kinase C alpha): biochemical pActivity 4.7
- CLK4 (CDC like kinase 4): biochemical pActivity 6.98
- APEX1 (apurinic/apyrimidinic endodeoxyribonuclease 1): biochemical pActivity 4.4
- LMNA (lamin A/C): biochemical pActivity 5.4
- CCNE1 (cyclin E1): cellular pActivity 7.68

Compound: CGP74514A
